Organism: Mus musculus
Source: miEAA, GO Annotations indirect mature

microRNAs (83):
mmu-let-7b-5p mmu-miR-105 mmu-miR-106a-5p mmu-miR-106b-5p mmu-miR-1192 mmu-miR-124-3p mmu-miR-1251-5p mmu-miR-133a-3p mmu-miR-136-5p mmu-miR-142a-5p mmu-miR-145a-5p mmu-miR-146a-3p mmu-miR-146a-5p mmu-miR-148a-3p mmu-miR-155-5p mmu-miR-15a-5p mmu-miR-17-5p mmu-miR-18a-5p mmu-miR-1941-5p mmu-miR-1a-3p mmu-miR-20a-5p mmu-miR-20b-5p mmu-miR-22-3p mmu-miR-223-3p mmu-miR-24-3p
mmu-miR-26a-5p mmu-miR-27b-3p mmu-miR-297a-5p mmu-miR-297b-3p mmu-miR-29a-3p mmu-miR-29b-3p mmu-miR-300-3p mmu-miR-3065-5p mmu-miR-3086-3p mmu-miR-3089-5p mmu-miR-3090-5p mmu-miR-30a-5p mmu-miR-30c-5p mmu-miR-30e-5p mmu-miR-324-3p mmu-miR-327 mmu-miR-329-3p mmu-miR-339-3p mmu-miR-340-5p mmu-miR-342-3p mmu-miR-346-3p mmu-miR-3473c mmu-miR-362-3p mmu-miR-362-5p mmu-miR-363-3p
mmu-miR-375-3p mmu-miR-425-5p mmu-miR-466a-3p mmu-miR-466d-3p mmu-miR-466d-5p mmu-miR-466e-3p mmu-miR-466f-3p mmu-miR-466i-3p mmu-miR-466i-5p mmu-miR-466k mmu-miR-466l-5p mmu-miR-466m-3p mmu-miR-466n-3p mmu-miR-466o-3p mmu-miR-466q mmu-miR-467f mmu-miR-467g mmu-miR-494-3p mmu-miR-495-3p mmu-miR-499-5p mmu-miR-5101 mmu-miR-511-3p mmu-miR-582-5p mmu-miR-669c-3p mmu-miR-669f-3p
mmu-miR-669m-3p mmu-miR-693-5p mmu-miR-741-3p mmu-miR-7a-5p mmu-miR-7b-5p mmu-miR-883a-5p mmu-miR-9-5p mmu-miR-93-5p

microRNA set: positive regulation of cardiac muscle hypertrophy (GO:0010613)
